microRNA set: AC000120.7
Species: Homo sapiens
Database: miEAA, NPInter mature

microRNAs (18):
- hsa-miR-493-5p
- hsa-miR-335-3p
- hsa-miR-489-3p
- hsa-miR-300
- hsa-miR-221-3p
- hsa-miR-543
- hsa-miR-340-5p
- hsa-miR-142-3p
- hsa-miR-7-2-3p
- hsa-miR-10b-3p
- hsa-miR-6835-3p
- hsa-miR-381-3p
- hsa-miR-106a-3p
- hsa-miR-330-3p
- hsa-miR-200a-5p
- hsa-miR-410-3p
- hsa-miR-542-3p
- hsa-miR-141-3p
